Gene group: U5 small nuclear ribonucleoprotein particle (U5)
Species: Drosophila melanogaster
Database: FlyBase gene groups
Identifier: FBgg0000524
Parent terms: subgroup of Spliceosomal small nuclear ribonucleoprotein particles (SNRNP)

Members (22):
- Brr2 (Brr2 U5 snRNP complex subunit)
- CG10333 (uncharacterized protein)
- CG3436 (uncharacterized protein)
- CG4849 (uncharacterized protein)
- Dim1 (Dim1)
- holn1 (hole-in-one)
- Prp6 (pre-mRNA processing factor 6)
- Prp8 (pre-mRNA processing factor 8)
- SmB (Small ribonucleoprotein particle protein SmB)
- SmD1 (Small ribonucleoprotein particle protein SmD1)
- SmD2 (Small ribonucleoprotein particle protein SmD2)
- SmD3 (Small ribonucleoprotein particle protein SmD3)
- SmE (Small ribonucleoprotein particle protein SmE)
- SmF (Small ribonucleoprotein particle protein SmF)
- snRNA:U5:14B (small nuclear RNA U5 at 14B)
- snRNA:U5:23D (small nuclear RNA U5 at 23D)
- snRNA:U5:34A (small nuclear RNA U5 at 34A)
- snRNA:U5:35D (small nuclear RNA U5 at 35D)
- snRNA:U5:38ABa (small nuclear RNA U5 at 38AB a)
- snRNA:U5:38ABb (small nuclear RNA U5 at 38AB b)
- snRNA:U5:63BC (small nuclear RNA U5 at 63BC)
- SNRPG (Small nuclear ribonucleoprotein G)
